Organism: Danio rerio
Source: Alliance of Genome Resources disease annotations
Evidence codes: IEA electronic annotation

Associated genes (4):
- mul1 (mitochondrial E3 ubiquitin protein ligase 1): implicated via orthology, IEA based on Mul1 (Dme)
- mul2 (mitochondrial E3 ubiquitin protein ligase 2): implicated via orthology, IEA based on Mul1 (Dme)
- mul3 (mitochondrial E3 ubiquitin protein ligase 3): implicated via orthology, IEA based on Mul1 (Dme)
- prkn (parkin RBR E3 ubiquitin protein ligase): implicated via orthology, IEA based on PRKN (Hsa), Prkn (Mmu), park (Dme)

Disease: Parkinson's disease 2
An early-onset Parkinson's disease that has material basis in mutation in the PRKN gene, which encodes parkin RBR E3 ubiquitin protein ligase, on chromosome 6q25.2-q27.
Identifier: DOID:0060368
Synonyms: autosomal recessive juvenile Parkinson's disease 2; autosomal recessive juvenile Parkinson disease 2; autosomal recessive Parkinson disease, early onset; early onset Parkinsonism with diurnal fluctuation; PARK2; PARK2-related disorders
Parent terms: is a autosomal recessive disease; is a early-onset Parkinson's disease; is a mitochondrial Parkinson's disease
